Organism: Homo sapiens
Source: ChEA3 tissue library, osteoblast
Content: genes co-expressed with the factor in samples of this tissue

Co-expressed genes (300):
KRABD5, ZNF570, PURA, RP11-113D6.10, BNIP2, RNF180, CRK, TRAPPC8, CCSER2, IDE, SLC25A46, DCUN1D1, NAA30, PDZD8, PHF20L1, ZNF549, CDC37L1, GNAQ, ZNF566, TBCEL, AP5M1, ZFYVE16, ZNF81, ZNF252P, PIK3C2A,
CSPP1, RANBP2, ATF2, PANK3, HYCC2, ZNF136, UBR2, BMPR1A, MED13, ZNF708, SKIC3, PPP1R2, CSNK1G3, ZNF614, USP38, STRN3, ATMIN, ITSN2, ZNF480, ZNF780A, PTPN4, TAOK1, LNPEP, RIT1, MIB1,
DNAJB14, SLC30A4, STAM2, WWP1, GAN, MAN1A2, PLEKHA3, FER, AC013264.1, UBE2D4, PPIP5K2, CUL5, TNKS2, DENND1B, SLC33A1, FRS2, CLASP2, ZBTB41, MSANTD4, THUMPD1, RAP2A, RHOT1, ZFR, ZYG11B, MAP2K4,
NAPG, AP4E1, WDR7, NUFIP2, RB1CC1, USP15, NCKAP1, DNAJC3, DDI2, ANKIB1, SETX, GSK3B, ZNF800, ATAD2B, SHPRH, SNX13, ARHGAP12, VPS13B, LPP, HOOK3, USP9X, ZNF616, ALS2, ZNF197, AHR,
RO60, AFF4, ZNF280D, VPS54, SCYL2, DYM, MBNL1, ZRANB1, RAB11FIP2, LRRC58, FAT1, DMXL1, ZNF652, USP34, KIDINS220, DENND2C, ZNF644, MICU3, DTD2, SLK, MIER1, KLHL7, TRIM13, ZNF638, ZNF529,
RAB33B, DYRK2, PARG, ARFGEF2, PTAR1, CAMSAP2, ENAH, LRP6, DGKH, ZHX1, FAM151B, ZNF776, WASHC4, ACAP2, RAB3GAP2, TMTC3, ZNF624, ZBTB10, UBR3, APC, ZNF221, VCPIP1, COP1, PLEKHA8, OTULIN,
ZNF439, BTBD7, SRPK2, ZNF583, CHMP2B, OSBPL8, HECTD1, QTMAN, SPAST, ZNF845, CAPZA2, SETD7, PYGO1, PEX13, RABGAP1L, NFATC3, FAM135A, PPP4R2, TET2, SCAF11, TEX35, TDRD3, RALGAPA1, POLK, CFAP97,
SLC12A2, ZNF564, MFN1, LNX2, CHIC1, SEL1L, EFR3A, ZNF329, ARHGEF12, TMX2P1, ANKRD13C, GPATCH2, HMBOX1, ARMCX5, ZNF559, MTERF1, VPS8, REEP3, NEK7, DHX29, FAM76A, CYP20A1, PIKFYVE, ZNF148, CAPN7,
ELK4, GPLD1, CSDE1, RIMOC1, STXBP4, DDHD1, ZNF234, DOP1A, SERAC1, RICTOR, ATG2B, PPM1H, RBM41, SGK3, USF3, ATRX, PPP3CC, ITPR2, SLC25A51, CCDC126, TRPM7, DNAJC24, AKAP9, SGMS1, DNAJC13,
SGMS2, CPNE8, LARP1B, ZNF426, EVI5, SOS2, KTN1, MTMR9, TBC1D12, SMG1, BDP1, ZNF573, PFKFB2, MTDH, JMY, SENP5, SGPP1, KLHL28, MOSPD2, C19orf12, USP16, ZBTB37, EXOC5, SENP6, RP11-507K12.1,
RC3H2, INO80D, ZNF491, BRAF, SNX4, GPATCH2L, EPC2, ZNF791, ZNF268, FYTTD1, RLIM, SLC35F4, IFT88, WAPL, ANKRD26, ATP11C, RABEP1, NAP1L3, TMEM117, HACE1, SLC30A7, DMXL2, BRD10, DPP8, OXR1,
ARL5A, GDAP2, VPS50, SPAG9, BRWD1, EFCAB6, EPC1, ZZZ3, CPSF2, USP45, GXYLT2, CLN5, EPM2A, ZNF189, KPNA4, TMEM181, PCGF5, LMBR1, SLC39A9, BACH1, DTWD2, DCUN1D4, ZMYM4, NEMF, LRRC37A16P

Transcription factor: ZNF28 (zinc finger protein 28)
